GO term: riboflavin transport
Species: Mus musculus
Database: Gene Ontology annotations
Description: The directed movement of riboflavin into, out of or within a cell, or between cells, by means of some agent such as a transporter or pore. Riboflavin (vitamin B2) is a water-soluble B-complex vitamin, converted in the cell to FMN and FAD, cofactors required for the function of flavoproteins.
Identifier: GO:0032218
Parent terms: is a vitamin transport; is a nitrogen compound transport
Aspect: biological process
Evidence codes: IBA biological aspect of ancestor; IEA electronic annotation; IMP mutant phenotype; ISO sequence orthology; ISS sequence or structural similarity

Genes annotated directly (7):
- Abcg2 (ATP binding cassette subfamily G member 2 (Junior blood group)): involved in, IMP PMID:17145775; ISO
- Abcg3 (ATP binding cassette subfamily G member 3): involved in, ISO
- Rtbdn (retbindin): involved in, IBA
- Slc22a14 (solute carrier family 22 (organic cation transporter), member 14): involved in, IEA
- Slc52a2 (solute carrier protein 52, member 2): involved in, IEA; ISS; IBA; ISO
- Slc52a3 (solute carrier protein family 52, member 3): involved in, IEA; ISS; IBA; ISO
- Tmem237 (transmembrane protein 237): involved in, ISO
